Organism: Homo sapiens
Source: miEAA, GO Annotations indirect mature

microRNAs (8):
- hsa-miR-1226-3p
- hsa-miR-193b-3p
- hsa-miR-19a-3p
- hsa-miR-19b-3p
- hsa-miR-26b-5p
- hsa-miR-34a-5p
- hsa-miR-375-3p
- hsa-miR-744-5p

microRNA set: dUMP biosynthetic process (GO:0006226)
